Organism: Saccharomyces cerevisiae S288C
Source: Alliance of Genome Resources disease annotations
Evidence codes: IEA electronic annotation

Associated genes (7):
- IRS4 (Irs4p): implicated via orthology, IEA based on REPS1 (Hsa)
- CAB3 (phosphopantothenoylcysteine decarboxylase complex subunit CAB3): implicated via orthology, IEA based on Ppcdc (Dme)
- CAT2 (carnitine O-acetyltransferase CAT2): implicated via orthology, IEA based on CRAT (Hsa)
- ACP1 (acyl carrier protein): implicated via orthology, IEA based on ND-ACP (Dme)
- PAN1 (actin cytoskeleton-regulatory complex protein PAN1): implicated via orthology, IEA based on REPS1 (Hsa)
- VHS3 (phosphopantothenoylcysteine decarboxylase complex subunit VHS3): implicated via orthology, IEA based on Ppcdc (Dme)
- SIS2 (phosphopantothenoylcysteine decarboxylase complex subunit SIS2): implicated via orthology, IEA based on Ppcdc (Dme)

Further genes annotated to more specific terms (5):
ATG18, CAB1, CAB4, CAB5, HSV2

Disease: neurodegeneration with brain iron accumulation
A neurodegenerative disease characterized by progressive iron accumulation in the basal ganglia and other regions of the brain, resulting in extrapyramidal movements, such as parkinsonism and dystonia.
Identifier: DOID:0110734
Synonyms: NBIA; neurodegeneration with brain iron accumulation (NBIA)
Parent terms: is a neurodegenerative disease; is a iron metabolism disease; is a neuroaxonal dystrophy
Child terms with annotated genes: neurodegeneration with brain iron accumulation 5 (2); neurodegeneration with brain iron accumulation 6 (2); pantothenate kinase-associated neurodegeneration (1)
